GO term: protein localization to kinetochore involved in kinetochore assembly
Species: Macaca mulatta
Database: Gene Ontology annotations
Description: Any protein localization to kinetochore that is involved in kinetochore assembly.
Identifier: GO:1903394
Synonyms: protein localisation to kinetochore involved in kinetochore assembly
Parent terms: is a protein localization to kinetochore; part of kinetochore assembly
Aspect: biological process
Evidence codes: IBA biological aspect of ancestor

Genes annotated directly (1):
- KNTC1 (kinetochore associated 1): involved in, IBA
